RP5-1092A11.5
Homo sapiens, miEAA, NPInter mature

microRNAs (5):
- hsa-miR-670-5p
- hsa-miR-139-3p
- hsa-miR-6893-3p
- hsa-miR-582-3p
- hsa-miR-370-3p
